# Negative regulators of tnfalpha-eiger signaling pathway (TNF-N)

Organism: Drosophila melanogaster
Source: FlyBase signaling pathways

Members (5):
- Strip (Striatin interacting protein)
- HUWE1 (HECT, UBA and WWE domain containing E3 ubiquitin protein ligase 1)
- puc (puckered)
- Alg3 (ALG3, alpha-1,3- mannosyltransferase)
- pont (pontin)

Identifier: FBgg0001562
Parent terms: subgroup of Tnfalpha-eiger signaling pathway (TNF)
